# SW1463

Organism: Homo sapiens
Source: Harmonizome dataset CCLE Cell Line Gene Mutation Profiles
Set type: cell line
Association: gene-cell line associations by mutation of gene in cell line
Measurement: gene mutation by hybrid capture sequencing

Genes (88):
- NPM1 (nucleophosmin 1)
- TRPS1 (transcriptional repressor GATA binding 1)
- NR1H2 (nuclear receptor subfamily 1 group H member 2)
- CLTCL1 (clathrin heavy chain like 1)
- PDE4DIP (phosphodiesterase 4D interacting protein)
- MAML3 (mastermind like transcriptional coactivator 3)
- PCM1 (pericentriolar material 1)
- PIK3R4 (phosphoinositide-3-kinase regulatory subunit 4)
- BRD2 (bromodomain containing 2)
- ADGRG4 (adhesion G protein-coupled receptor G4)
- NAV3 (neuron navigator 3)
- GRIA3 (glutamate ionotropic receptor AMPA type subunit 3)
- LRRK2 (leucine rich repeat kinase 2)
- CTBP2 (C-terminal binding protein 2)
- VRK3 (VRK serine/threonine kinase 3)
- ETV1 (ETS variant transcription factor 1)
- ALPK1 (alpha kinase 1)
- HIPK3 (homeodomain interacting protein kinase 3)
- STK10 (serine/threonine kinase 10)
- AKT3 (AKT serine/threonine kinase 3)
- XPO4 (exportin 4)
- NPR1 (natriuretic peptide receptor 1)
- NUP98 (nucleoporin 98 and 96 precursor)
- GUCY2C (guanylate cyclase 2C)
- STK35 (serine/threonine kinase 35)
- BCL3 (BCL3 transcription coactivator)
- KRAS (KRas proto-oncogene, GTPase)
- TMEM123 (transmembrane protein 123)
- KLK7 (kallikrein related peptidase 7)
- FLT1 (fms related receptor tyrosine kinase 1)
- SUZ12 (SUZ12 polycomb repressive complex 2 subunit)
- TP53 (tumor protein p53)
- FN1 (fibronectin 1)
- BMP4 (bone morphogenetic protein 4)
- ASPH (aspartate beta-hydroxylase)
- AKAP9 (A-kinase anchoring protein 9)
- ADAM28 (ADAM metallopeptidase domain 28)
- LRP1B (LDL receptor related protein 1B)
- PRKDC (protein kinase, DNA-activated, catalytic subunit)
- CYLD (CYLD lysine 63 deubiquitinase)
- APC (APC regulator of Wnt signaling pathway)
- VEGFC (vascular endothelial growth factor C)
- MAP3K14 (mitogen-activated protein kinase kinase kinase 14)
- PIKFYVE (phosphoinositide kinase, FYVE-type zinc finger containing)
- TACC3 (transforming acidic coiled-coil containing protein 3)
- HIF1A (hypoxia inducible factor 1 subunit alpha)
- MAP3K1 (mitogen-activated protein kinase kinase kinase 1)
- EIF3A (eukaryotic translation initiation factor 3 subunit A)
- ATRX (ATRX chromatin remodeler)
- NEK3 (NIMA related kinase 3)
- PIK3C2G (phosphatidylinositol-4-phosphate 3-kinase catalytic subunit type 2 gamma)
- RECQL4 (RecQ like helicase 4)
- DNAH8 (dynein axonemal heavy chain 8)
- MAP2K1 (mitogen-activated protein kinase kinase 1)
- STK31 (serine/threonine kinase 31)
- GRAMD1B (GRAM domain containing 1B)
- ACACA (acetyl-CoA carboxylase alpha)
- FGFR3 (fibroblast growth factor receptor 3)
- PAX5 (paired box 5)
- TTN (titin)
- ZBTB16 (zinc finger and BTB domain containing 16)
- AXIN1 (axin 1)
- FBXW7 (F-box and WD repeat domain containing 7)
- MAP3K10 (mitogen-activated protein kinase kinase kinase 10)
- FLI1 (Fli-1 proto-oncogene, ETS transcription factor)
- ERN1 (endoplasmic reticulum to nucleus signaling 1)
- EXT1 (exostosin glycosyltransferase 1)
- CEP43 (centrosomal protein 43)
- OBSCN (obscurin, cytoskeletal calmodulin and titin-interacting RhoGEF)
- STAT1 (signal transducer and activator of transcription 1)
- HIP1 (huntingtin interacting protein 1)
- PRKAA2 (protein kinase AMP-activated catalytic subunit alpha 2)
- DACH1 (dachshund family transcription factor 1)
- RPS6KL1 (ribosomal protein S6 kinase like 1)
- PAX3 (paired box 3)
- ILK (integrin linked kinase)
- CHD1 (chromodomain helicase DNA binding protein 1)
- EPHA5 (EPH receptor A5)
- GHR (growth hormone receptor)
- ROS1 (ROS proto-oncogene 1, receptor tyrosine kinase)
- DYRK1A (dual specificity tyrosine phosphorylation regulated kinase 1A)
- ULK1 (unc-51 like autophagy activating kinase 1)
- TTK (TTK protein kinase)
- CHD9 (chromodomain helicase DNA binding protein 9)
- PBX1 (PBX homeobox 1)
- ADAM29 (ADAM metallopeptidase domain 29)
- NCAM1 (neural cell adhesion molecule 1)
- SMAD4 (SMAD family member 4)
